# Neurodevelopmental Disorder with Movement Abnormalities, Abnormal Gait, and Autistic Features

Organism: Homo sapiens
Source: Rat Genome Database disease ontology annotations
Evidence codes: IAGP association of genotype and phenotype

A neurodevelopmental disorder characterized by infantile-onset global developmental delay with severe to profound intellectual disability, mildly delayed walking with broad-based and unsteady gait, and absence of meaningful language. Patients have features of autism, with repetitive behaviors and poor communication, but usually are socially reactive and have a happy demeanor.

Genes annotated directly (1):
- ZSWIM6 (zinc finger SWIM-type containing 6): IAGP from ClinVar; IAGP from OMIM; IAGP from ClinVar PMID:16199547; 2 more

Identifier: DOID:9009123
Synonyms: NEDMAGA
Parent terms: is a Neurodevelopmental Disorders
